PFOCR Pathways 2023
Organism: Homo sapiens
Source: Enrichr
Each entry lists genes read from a pathway figure of a published paper.

## PMC5260505 F6
Genes: SMAD3, SMAD2, GSK3B, CDK1, PDK1

## PMC4125180 F8
Genes: SRC, STAR, BCL2, BAX, CYP19A1, PGF

## PMC5263152 F1
Genes: IRF3, NLRP3, HMGB1, TNF, TLR4, IFNAR2

## PMC5264260 F2
Genes: MYD88, STAT3, HMGB1, IRAK4, TLR4

## PMC526469 F6
Genes: IL6, STAT3, LIF, LIFR, SPRR1A

## PMC5267336 F1
Genes: EGF, MYC, PTEN, PDK1, ETS1, ELK1, MTOR, ETS2

## PMC5267446 F3
Genes: BRD4, FLT3, SMO, DYRK1B, DYRK1A, MTOR

## PMC5267499 F1
Genes: TES, POR, BAD, UNG, MTOR

## PMC5269706 F1
Genes: RPIA, LDHA, MAL, MAEA, SDHA

## PMC5270332 F8
Genes: NOTCH1, KRT19, MAML1, RAC1, HRAS, HES1, NUMB

## PMC5270455 F14
Genes: PSMB5, HDAC1, AKT2, EGFR, TGFBR2

## PMC5270455 F15
Genes: PSMB5, HDAC1, AKT2, EGFR, TGFBR2

## PMC5272809 F2
Genes: PAICS, ATIC, ADSL, PPAT, GART, ADSS2

## PMC5272937 F1
Genes: PKD1, IRS1, PI3, MTOR, PKD2

## PMC5273810 F4
Genes: IFNG, MAK, CRK, FANCC, JAK2

## PMC5274707 F1
Genes: CXCL9, TLR9, MPO, TLR4, TLR3

## PMC8001022 F2
Genes: DIAPH1, MYD88, TLR9, TIRAP, HMGB1, TLR7, C2

## PMC5276719 F2
Genes: SRC, BAX, BMF, AMBRA1, EGFR

## PMC5882792 F1
Genes: UBL5, MAVS, CLPP, ATF4, ATF5

## PMC5280876 F3
Genes: TGFB1, MECP2, VCAM1, IGF1R, ICAM1

## PMC5281575 F1
Genes: ACLY, IL4, IL4R, STAT6, TNF, TLR4

## PMC4372177 F5
Genes: EDA, INS2, CD4, CAD, CPE, IFNG, INS, FOXA3

## PMC5285325 F3
Genes: RAD52, SMC6, GC, SMC5, PML

## PMC5285348 F7
Genes: LEF1, APC, XIAP, NOD2, LYPD6

## PMC5774508 F6
Genes: CAT, IL15, FAS, FADD, TNF, TRAF2, SELE, ITCH

## PMC5285405 F5
Genes: RELA, HDAC3, IFRD1, ATRX, IRF3, EGFR, PML

## PMC5286373 F3
Genes: MTHFD2, PSAT1, SHMT2, MTHFD1L, PHGDH, PSPH

## PMC3269833 F6
Genes: RASD1, BEX2, ERBB2, TACSTD2, ESR1

## PMC5287062 F1
Genes: CDKN2A, ATM, NF1, PTEN, MDM2

## PMC5287080 F2
Genes: SMAD3, SMAD2, SMAD4, SMURF2, TRAF6, SMAD7, SMAD6

## PMC5865879 F1
Genes: RHOH, CRK, DOCK2, SHE, JAK2

## PMC5289082 F5
Genes: MYD88, TRAF6, IRF3, TRAF3, PDK1

## PMC5290160 F7
Genes: MAX, GSK3B, CDK7, TRRAP, RNMT, MYC, POLI

## PMC7181720 F1
Genes: GNL3L, OSBPL8, OTULIN, TSC2, TRIM32, PUM1, ATP2C1, HK2

## PMC5290952 F10
Genes: RET, IRF1, SRC, STAT1, TYR, IDO1

## PMC3385990 F3
Genes: SOCS3, SOCS1, IL6, STAT3, GRB2

## PMC5291375 F3
Genes: BAD, MAL, PTEN, RARA, FHIT

## PMC3047603 F3
Genes: HSD3B1, CYP11A1, HSD3B2, HSD17B3, RDH5, SRD5A1

## PMC5292191 F1
Genes: SRC, SPARC, GRB2, GIP, SHE

## PMC5292650 F1
Genes: CD86, CD163, CD14, CD68, CD33

